Organism: Danio rerio
Source: ZFIN single-gene phenotypes, by affected structure or process
Aspect: biological process

Genes whose perturbation gives this phenotype (36):
- ap1b1 (adaptor related protein complex 1 subunit beta 1): (quality) ap1b1<tm246a> ZDB-PUB-060503-2
- atp2a1 (ATPase sarcoplasmic/endoplasmic reticulum Ca2+ transporting 1): (quality) atp2a1<tc249a/tc249a> ZDB-PUB-060503-2; (disrupted) atp2a1<tm286/tm286> ZDB-PUB-970210-34; (quality) atp2a1<tm286/tm286> ZDB-PUB-060503-2; 11 more
- cacna1da (calcium voltage-gated channel subunit alpha1 Da): (quality) cacna1da<tc323d/tc323d> ZDB-PUB-060503-2
- cct5 (chaperonin containing TCP1, subunit 5 (epsilon)): (disrupted) cct5<tf212b/tf212b> ZDB-PUB-970210-34; (quality) cct5<tf212b> ZDB-PUB-060503-2
- cdh23 (cadherin related 23): (quality) cdh23<tc242b/tc242b> ZDB-PUB-060503-2; (quality) cdh23<tj264/tj264> ZDB-PUB-060503-2; (quality) cdh23<tz300/tz300> ZDB-PUB-060503-2; 2 more
- chm (CHM Rab escort protein): (process quality) chm<ru848/ru848> ZDB-PUB-040216-2; (quality) chm<ru848/ru848> ZDB-PUB-060503-2
- cobl (cordon-bleu WH2 repeat protein): (process quality) AB + MO3-cobl ZDB-PUB-121206-35
- csm: (quality) csm<tr279> ZDB-PUB-060503-2
- ctr9 (CTR9 component of Paf1/RNA polymerase II complex): (decreased process quality) AB + CRISPR1-ctr9 + CRISPR2-ctr9 + CRISPR3-ctr9 ZDB-PUB-220622-40
- cyfip2 (cytoplasmic FMR1 interacting protein 2): (quality) cyfip2<tr230b/tr230b> ZDB-PUB-060503-2; (quality) cyfip2<ta229f/ta229f> ZDB-PUB-060503-2
- dcc (DCC netrin 1 receptor): (disrupted) dcc<ts239/ts239> ZDB-PUB-970210-34; (quality) dcc<ts239> ZDB-PUB-060503-2; (quality) dcc<tm272b> ZDB-PUB-060503-2; 1 more
- eps: (process quality) eps<tt286c/tt286c> ZDB-PUB-970210-20; (quality) eps<tt286c> ZDB-PUB-060503-2
- her: (quality) her<ts299c/ts299c> ZDB-PUB-060503-2; (disrupted) her<ts299c/ts299c> ZDB-PUB-970210-34
- hup: (quality) hup<m420> (AB) ZDB-PUB-060503-2; (quality) hup<m438> (AB) ZDB-PUB-060503-2; (quality) hup<m568> (AB) ZDB-PUB-060503-2
- kei: (quality) kei<ts276e/ts276e> ZDB-PUB-060503-2; (quality) kei<tj229f/tj229f> ZDB-PUB-060503-2; (quality) kei<tb213b/tb213b> ZDB-PUB-060503-2; 1 more
- myo7aa (myosin VIIAa): (quality) myo7aa<ty220/ty220> ZDB-PUB-060503-2; (quality) myo7aa<tr202/tr202> ZDB-PUB-060503-2; (quality) myo7aa<tc320b/tc320b> ZDB-PUB-060503-2
- ogg1 (8-oxoguanine DNA glycosylase): (disrupted) WT + MO1-ogg1 ZDB-PUB-131029-13
- otop1 (otopetrin 1): (quality) otop1<tm317d/tm317d> ZDB-PUB-060503-2
- pacsin1b (protein kinase C and casein kinase substrate in neurons 1b): (process quality) AB + MO2-pacsin1b ZDB-PUB-121206-35
- pcdh15a (protocadherin-related 15a): (quality) pcdh15a<tc256e/tc256e> ZDB-PUB-060503-2; (quality) pcdh15a<th263b/th263b> ZDB-PUB-060503-2
- rb1 (retinoblastoma 1): (disrupted) rb1<ty85d/ty85d> ZDB-PUB-970210-34; (quality) rb1<te226a/te226a> ZDB-PUB-060503-2; (quality) rb1<ty85d/ty85d> ZDB-PUB-060503-2; 1 more
- robo3 (roundabout, axon guidance receptor, homolog 3 (Drosophila)): (disrupted) robo3<tw204/tw204> ZDB-PUB-970210-34; (quality) robo3<tw204/tw204> ZDB-PUB-060503-2; (disrupted) robo3<tx209/tx209> ZDB-PUB-970210-34; 3 more
- slc12a2 (solute carrier family 12 member 2): (quality) slc12a2<tg414b/tg414b> ZDB-PUB-060503-2; (quality) slc12a2<to27d/to27d> ZDB-PUB-060503-2; (disrupted) slc12a2<tg414b/tg414b> ZDB-PUB-970210-34
- slw: (disrupted) slw<tl225b/tl225b> ZDB-PUB-970210-34; (quality) slw<tl225b/tl225b> ZDB-PUB-060503-2
- sub: (quality) sub<tq289a> ZDB-PUB-060503-2
- tur: (disrupted) tur<tc310/tc310> ZDB-PUB-970210-34; (quality) tur<tc310/tc310> ZDB-PUB-060503-2
- unm_m251: (quality) unm_m251<m251> (AB) ZDB-PUB-060503-2
- unm_ti230x: (quality) unm_ti230x<ti230x> (TU) ZDB-PUB-060503-2
- unm_tm136: (quality) unm_tm136<tm136> ZDB-PUB-060503-2
- unm_tm276d: (quality) unm_tm276d<tm276d> ZDB-PUB-060503-2
- unm_ts299a: (disrupted) unm_ts299a<ts299a/ts299a> ZDB-PUB-970210-34; (quality) unm_ts299a<ts299a> ZDB-PUB-060503-2
- unm_tw202: (disrupted) unm_tw202<tw202/tw202> ZDB-PUB-970210-19; (quality) unm_tw202<tw202> ZDB-PUB-060503-2
- vdrb (vitamin D receptor b): (disrupted) s356tTg + MO2-vdrb ZDB-PUB-160818-14
- way: (disrupted) way<ta85c/ta85c> ZDB-PUB-970210-34; (quality) way<ta85c/ta85c> ZDB-PUB-060503-2; (quality) way<ta51x/ta51x> ZDB-PUB-060503-2; 1 more
- wup: (quality) wup<tj241b/tj241b> ZDB-PUB-060503-2
- zc4h2 (zinc finger, C4H2 domain containing): (decreased process quality) zc4h2<ck035a/ck035a> ZDB-PUB-221018-98

Further genes annotated to more specific terms (8):
dscaml1 otog shox2 slc17a7a slc17a8 synj1 tectb tmie

Phenotype: neuromuscular process controlling balance
Any process that an organism uses to control its balance, the orientation of the organism (or the head of the organism) in relation to the source of gravity. In humans and animals, balance is perceived through visual cues, the labyrinth system of the inner ears and information from skin pressure receptors and muscle and joint receptors.
Identifier: GO:0050885
Parent terms: is a neuromuscular process
Child terms with annotated genes: equilibrioception (9)
